Organism: Homo sapiens
Source: ChEA3 tissue library, cervix
Content: genes co-expressed with the factor in samples of this tissue

Co-expressed genes (300):
MED26, SMIM12, ZSCAN25, ZNF530, TIGD6, AC012314.19, ZNF79, TAF10, BTBD18, TMOD4, NKIRAS2, DNAJC30, PTGDR2, HAUS8, WDR38, MYL6BP1, RP13-488H8.1, AC073072.1, SEBOX, CATSPERH, RPL21P121, PTCD1, ZKSCAN5, H4C15, CHRNG,
STK16, RP11-5P18.1, NUP210L, RP11-63K6.1, SURF1, ZNF394, RP11-98D18.7, ST7L, RP11-744K17.8, MTND1P9, PABPC1P1, PRR3, CTC-571O20.1, NUCLEOLINP1, ZNF408, JMJD6, COMMD5, RPL7AP65, RP11-1017G21.3, DOC2GP, NENFP1, RP11-745A24.1, SH2D2A, KCNJ18, CTD-2623H2.7,
H2BC16P, CLDN19, SPATA2, THRSP, BRF2, ZNF263, LL0XNC01-138C3.2, AC073063.10, CRIPTOP7, DCPS, ZMYND19P1, RP11-760D2.12, RPS20P21, TUBB1, SLC25A44, RP11-667M19.4, RPL7AP6, RP1-128O3.5, CYREN, NOP16, RP11-430L17.1, RP13-122B23.9, CYCSP2, HMBS, AL365181.1,
FAM86B3P, RP11-757C15.4, RP11-680G24.4, HARS1, FTLP8, RP11-697E2.6, AP000662.9, RPL7P30, DPRXP1, CIMAP1A, HIGD1AP13, RRP8, CES1P2, ZNF668, RP11-548K12.4, COX19, MIP, ISG20L2, S100A1, SPRYD4, MED9, ELOCP28, MRPS11, ARPC5L, FAM180B,
PARP8, RPL29P14, NDUFA3, FBXL12, UQCC3, ZNF319, RP11-779O18.2, CH17-38B12.4, SYS1, RP11-203M5.6, KCNJ12, RP3-522J7.5, ARFIP2, P2RX5-TAX1BP3, RP11-479I16.2, TEX22, RP11-478H13.4, AC109631.1, DQX1, CTC-370J7.1, NTRK1, MRPS10P1, SLC10A1, B3GALT4, RPL31P47,
MOCS3, LINC03040, BEST1, AC019206.1, RP11-22C8.1, H4C7, AC107081.1, OR8B9P, RP11-200A13.3, TSACC, RPL29P2, C21orf58, TCTA, TGIF1, MRPS7, RP11-474L11.5, TUT1, CTC-308K20.4, DNM1P38, ZC3H12A, RP11-333E13.2, MARCHF10, MTND5P28, AP001187.11, ZNF304,
TRAPPC5, SLA2, MXD3, PCP2, MYT1L, GARIN5B, RP11-305E17.4, KLF4P1, CTD-2522B17.8, RP11-505K9.3, HASPIN, TTLL13, C20orf144, TPI1P2, AC242988.1, RP11-1109M24.12, AC010522.1, EIF1AD, NIFKP9, RP11-779O18.4, H1-9P, CA14, RP11-793H13.10, SPEF1, ATP4A,
ANKRD53, TSSK4, RP11-475I24.7, MRPL53, TLCD1, ATP6V0A4, CREB3L4, TMPOP2, PPIHP1, UFSP1, TOB2P1, LNP1, ICE2P1, ING1, SUPT4H1P1, TESK2, CSTF2T, MPLKIP, TMEM95, DDX28, IFITM9P, CTD-2301A4.1, RP1-261D10.1, TMEM238, H2BC20P,
POP4, TMEM11, H1-12P, TRIM11, ADAM24P, ARIH2OS, CRIPTOP2, MRPL53P1, RP11-244E17.1, ARL10, RP11-408I18.9, TOE1, TSSK6, RHOQP1, ADARB2, RPL23AP30, TUBB8P1, DUSP8P5, SNX32, RAB41, U2AF1, AC090958.1, TRPM3, KLB, SRRM5,
RAB20, RP11-864I4.1, PXYLP1, ALG1L13P, DMAC2, RPL3L, TAF7, CH17-53B9.4, DPM3, ABLIM2, CPA5, ZNF622, HIGD2A, DNM1P34, RP11-71H17.1, GOLGA1, TMEM145, RBM4, HEXIM2, PHLDA2, GPATCH3, SSR4P1, LARP1P1, SMG8, TTLL9,
RP11-863K10.4, CAND2, RP11-466G12.3, GNB3, SSU72, GDF9, IRF1, PIN1, SYNPO, AC138744.2, RNF167, MYRF, MAGEA2B, SLC2A3P4, DNAJC7, RP11-260A9.1, NME6, AL358852.1, TREHP1, THAP2, CFAP57, GCC1, ARMC7, NDUFA13, RPS26P43,
TULP1, HSPA8P3, METTL23, RP11-539E17.3, RP11-480D4.4, RP11-864G5.7, FMNL1, RBM15B, MRM3, TIMM10B, FOXC2, LLNLR-271C9.1, FAM86MP, H4C10P, NDUFB1P1, ZNF689, OR7E18P, MLLT11, PIPOX, EPB42, ANKRD54, MRPL27, AF131216.1, BEST4, SENP3-EIF4A1

Transcription factor: ZNF576 (zinc finger protein 576)
